Six6
Mus musculus, miEAA, miRTarBase mature

microRNAs (4):
mmu-miR-3065-5p, mmu-miR-374c-5p, mmu-miR-5101, mmu-miR-669b-5p
